Organism: Homo sapiens
Source: Enrichr library Rare Diseases GeneRIF Gene Lists
Set type: genes associated with a disease
Resource: https://www.ncbi.nlm.nih.gov/gene/about-generif

Genes (23):
FBN1, SLC2A10, BGN, SMAD4, COL3A1, TGFBR1, MYLK, GREM1, TGFB1, ACTA2, SKI, TGFBR2, SMAD3, COL8A2, COL5A2, TGFB3, MFAP5, NPPC, FBN2, MSTN, TGFB2, MYH11, TGFBR3

Set: Loeys-Dietz syndrome
